DHX40 (Homo sapiens): relations recorded in curated interaction databases

DHX40 interacts with AATF (BioGRID) [PMID 34079125]; ACTC1 (BioGRID) [PMID 30890647]; AKAP8 (BioGRID) [PMID 34079125]; AKR7L (BioGRID) [PMID 33961781]; ANKRD11 (BioGRID) [PMID 34079125]; APBB1 (IntAct) [PMID 24284412]; ARK2N (BioGRID) [PMID 34079125]; ASAP2 (BioGRID) [PMID 35831314]; ATF1 (BioGRID) [PMID 25192599]; ATXN7L1 (BioGRID) [PMID 33961781]; BCLAF1 (BioGRID) [PMID 34079125]; BEND3 (BioGRID) [PMID 34079125]; BLM (BioGRID) [PMID 34079125]; BMS1 (BioGRID) [PMID 34079125]; BRCA1 (BioGRID) [PMID 34079125]; BRD2 (BioGRID) [PMID 30554943]; BRD4 (BioGRID) [PMID 30554943]; BRD7 (BioGRID) [PMID 30940648]; BRD8 (BioGRID) [PMID 34079125]; BRDT (BioGRID) [PMID 30554943]; CACTIN (BioGRID) [PMID 34079125]; CAPN12 (BioGRID) [PMID 33961781]; CAT (IntAct/BioGRID) [PMID 29568061]; CCNL2 (BioGRID) [PMID 33961781]; CDC5L (BioGRID) [PMID 34079125].
DHX40 interacts with CDK11A (BioGRID) [PMID 34079125]; CEBPZ (BioGRID) [PMID 34079125]; CELF1 (BioGRID) [PMID 29395067]; CENPC (BioGRID) [PMID 34079125]; CHD1 (BioGRID) [PMID 34079125]; CHERP (BioGRID) [PMID 34079125]; CHUK (BioGRID) [PMID 22939629]; CLK2 (IntAct/BioGRID) [PMID 32707033]; CLPP (BioGRID) [PMID 32628020]; CLSPN (BioGRID) [PMID 34079125]; COIL (BioGRID) [PMID 34079125]; CPSF6 (BioGRID) [PMID 34079125]; CPSF7 (BioGRID) [PMID 34079125]; CTR9 (BioGRID) [PMID 34079125]; CWC25 (BioGRID) [PMID 34079125]; CWF19L2 (BioGRID) [PMID 34079125]; DDX10 (BioGRID) [PMID 34079125]; DDX23 (BioGRID) [PMID 34079125]; DDX27 (BioGRID) [PMID 34079125]; DDX31 (BioGRID) [PMID 34079125]; DDX41 (BioGRID) [PMID 34079125]; DDX52 (BioGRID) [PMID 34079125]; DDX54 (BioGRID) [PMID 34079125]; DGCR8 (BioGRID) [PMID 34079125]; DHX16 (BioGRID) [PMID 34079125].
DHX40 interacts with DHX33 (BioGRID) [PMID 34079125]; DHX38 (BioGRID) [PMID 34079125]; DHX8 (BioGRID) [PMID 34079125]; DNAJC13 (BioGRID) [PMID 33961781]; DROSHA (BioGRID) [PMID 34079125]; E2F6 (BioGRID) [PMID 34079125]; ECE2 (IntAct/BioGRID) [PMID 26186194, 28514442, 33961781]; EEF1AKMT4 (BioGRID) [PMID 26186194, 28514442, 33961781]; EEF1AKMT4-ECE2 (BioGRID) [PMID 26186194, 28514442, 33961781]; ELAVL1 (BioGRID) [PMID 29395067]; ELOA (BioGRID) [PMID 34079125]; EPM2AIP1 (IntAct/BioGRID) [PMID 28514442, 33961781]; ERCC5 (BioGRID) [PMID 34079125]; ESF1 (BioGRID) [PMID 34079125]; ESR1 (IntAct/BioGRID) [PMID 31527615]; ESR2 (BioGRID) [PMID 29509190]; ESS2 (BioGRID) [PMID 34079125]; EXOC2 (BioGRID) [PMID 35831314]; FAM114A2 (BioGRID) [PMID 35831314]; FBXO38 (BioGRID) [PMID 30804394]; FBXO7 (BioGRID) [PMID 27503909]; FIP1L1 (BioGRID) [PMID 34079125]; FTSJ3 (BioGRID) [PMID 34079125]; FUBP1 (BioGRID) [PMID 34079125]; FUS (BioGRID) [PMID 25192599].
DHX40 interacts with G3BP1 (IntAct/BioGRID) [PMID 19615732]; GLRX3 (BioGRID) [PMID 35831314]; GPATCH4 (BioGRID) [PMID 34079125]; GPATCH8 (BioGRID) [PMID 34079125]; GPSM3 (BioGRID) [PMID 33961781]; GTF3C3 (BioGRID) [PMID 34079125]; GTPBP10 (BioGRID) [PMID 35831314]; HAUS7 (BioGRID) [PMID 22939629]; HERC1 (BioGRID) [PMID 33961781]; HNRNPC (BioGRID) [PMID 34079125]; IARS2 (IntAct/BioGRID) [PMID 28514442, 33961781]; IFIT2 (BioGRID) [PMID 22939629]; IK (BioGRID) [PMID 34079125]; IMMP2L (IntAct/BioGRID) [PMID 31617661]; IMPDH2 (BioGRID) [PMID 34079125]; JMJD6 (IntAct/BioGRID) [PMID 28514442, 33961781, 34079125]; JUN (IntAct) [PMID 25609649]; KDF1 (BioGRID) [PMID 32239614]; KIF14 (BioGRID) [PMID 31586073]; KPNA1 (BioGRID) [PMID 33961781, 34079125]; KRI1 (BioGRID) [PMID 34079125]; KTN1 (BioGRID) [PMID 35831314]; LAS1L (BioGRID) [PMID 34079125]; LENG8 (BioGRID) [PMID 34079125]; LMNA (IntAct/BioGRID) [PMID 29568061].
DHX40 interacts with LMNB1 (BioGRID) [PMID 34079125]; LMNB2 (BioGRID) [PMID 33961781]; LRRK2 (IntAct) [PMID 31046837]; MAD2L1BP (BioGRID) [PMID 22939629]; MAFB (BioGRID) [PMID 31822558]; MAPK6 (BioGRID) [PMID 26972000]; MED4 (IntAct/BioGRID) [PMID 25281560]; MEPCE (BioGRID) [PMID 34079125]; MFAP1 (BioGRID) [PMID 34079125]; MGA (BioGRID) [PMID 34079125]; MPHOSPH10 (BioGRID) [PMID 34079125]; MTHFD2 (BioGRID) [PMID 22939629]; MTMR4 (BioGRID) [PMID 28675297]; MYC (BioGRID) [PMID 29467282, 36424410]; MYSM1 (BioGRID) [PMID 34079125]; NAPA (BioGRID) [PMID 22939629]; NAT10 (BioGRID) [PMID 34079125]; NCBP3 (BioGRID) [PMID 34079125]; NCOA5 (BioGRID) [PMID 34079125]; NIN (BioGRID) [PMID 28718761]; NKRF (BioGRID) [PMID 34079125]; NOC2L (BioGRID) [PMID 34079125]; NOL10 (BioGRID) [PMID 34079125]; NOL8 (BioGRID) [PMID 34079125]; NOM1 (BioGRID) [PMID 34079125].
DHX40 interacts with NOP14 (BioGRID) [PMID 34079125]; NOP2 (BioGRID) [PMID 34079125]; NOP53 (BioGRID) [PMID 34079125]; NR3C1 (BioGRID) [PMID 31182584]; NSD1 (BioGRID) [PMID 34079125]; NSRP1 (BioGRID) [PMID 34079125]; NTRK1 (BioGRID) [PMID 25921289]; NUDCD1 (IntAct/BioGRID) [PMID 25036637, 33961781]; PAXBP1 (BioGRID) [PMID 34079125]; PCF11 (BioGRID) [PMID 34079125]; PDCD11 (BioGRID) [PMID 34079125]; PHF2 (BioGRID) [PMID 34079125]; PHF8 (BioGRID) [PMID 34079125]; PINX1 (BioGRID) [PMID 34079125]; PKN3 (BioGRID) [PMID 22939629]; PLEKHA4 (BioGRID) [PMID 31091453]; PNISR (BioGRID) [PMID 34079125]; POGLUT1 (BioGRID) [PMID 22939629]; POLDIP3 (BioGRID) [PMID 34079125]; POLR1F (BioGRID) [PMID 35831314]; PPHLN1 (BioGRID) [PMID 34079125]; PPIL4 (BioGRID) [PMID 33961781, 34079125]; PRDM2 (BioGRID) [PMID 34079125]; PRKN (BioGRID) [PMID 35509820]; PRP4K (BioGRID) [PMID 34079125].
DHX40 interacts with PSME1 (BioGRID) [PMID 33961781]; PSTPIP1 (IntAct/BioGRID) [PMID 32296183]; PTGES3 (BioGRID) [PMID 33961781]; RAI1 (BioGRID) [PMID 34079125]; RALY (BioGRID) [PMID 34079125]; RAVER1 (BioGRID) [PMID 34079125]; RBBP6 (BioGRID) [PMID 34079125]; RBM11 (BioGRID) [PMID 34079125]; RBM15 (BioGRID) [PMID 34079125]; RBM20 (BioGRID) [PMID 34079125]; RBM27 (BioGRID) [PMID 34079125]; RBM28 (BioGRID) [PMID 34079125]; RBM33 (BioGRID) [PMID 34079125]; RBM34 (BioGRID) [PMID 34079125]; RBM39 (BioGRID) [PMID 28302793]; RBM6 (BioGRID) [PMID 34079125]; RBMX (BioGRID) [PMID 34079125]; RECQL4 (BioGRID) [PMID 29229926]; RLF (BioGRID) [PMID 34079125]; RNF7 (BioGRID) [PMID 33961781]; RPS6KA1 (BioGRID) [PMID 31678930]; RREB1 (BioGRID) [PMID 34079125]; RRP12 (BioGRID) [PMID 34079125]; RRP15 (BioGRID) [PMID 34079125]; RRP1B (BioGRID) [PMID 34079125].
DHX40 interacts with RRS1 (BioGRID) [PMID 34079125]; RTF1 (BioGRID) [PMID 34079125]; SAFB (BioGRID) [PMID 34079125]; SCAF1 (BioGRID) [PMID 34079125]; SDAD1 (BioGRID) [PMID 34079125]; SETD2 (BioGRID) [PMID 34079125]; SLTM (BioGRID) [PMID 34079125]; SLX4 (BioGRID) [PMID 37071664]; SLX9 (BioGRID) [PMID 34079125]; SNRNP200 (BioGRID) [PMID 34079125]; SNW1 (BioGRID) [PMID 34079125]; SNX27 (BioGRID) [PMID 34315543]; SOX6 (IntAct/BioGRID) [PMID 35140242]; SPDL1 (BioGRID) [PMID 22939629]; SPG21 (BioGRID) [PMID 22939629]; SSH3 (BioGRID) [PMID 35831314]; SUPT16H (BioGRID) [PMID 34079125]; SUPT5H (BioGRID) [PMID 34079125]; SUPT6H (BioGRID) [PMID 34079125]; SURF6 (BioGRID) [PMID 34079125]; TAF1 (BioGRID) [PMID 34079125]; TAF9B (BioGRID) [PMID 34079125]; TASOR (BioGRID) [PMID 34079125]; TASOR2 (BioGRID) [PMID 34079125]; TERF2 (BioGRID) [PMID 20811636].
DHX40 interacts with TEX10 (BioGRID) [PMID 34079125]; TFAP2C (BioGRID) [PMID 35831314]; TFIP11 (BioGRID) [PMID 34079125]; THRAP3 (BioGRID) [PMID 34079125]; TRIM27 (BioGRID) [PMID 33961781]; TRIM52 (BioGRID) [PMID 33961781]; TRIM67 (BioGRID) [PMID 36215168]; TTC14 (BioGRID) [PMID 34079125]; TXNL1 (BioGRID) [PMID 34079125]; UBE2O (BioGRID) [PMID 36273042]; UBR5 (BioGRID) [PMID 34079125]; UBTF (BioGRID) [PMID 34079125]; UFL1 (BioGRID) [PMID 32807901]; URB1 (BioGRID) [PMID 34079125]; USP11 (BioGRID) [PMID 33567341]; USP36 (BioGRID) [PMID 34079125]; USP7 (IntAct/BioGRID) [PMID 26496610, 30367141, 30804394, 33961781, 34079125, 35271311 and 1 more]; UTP14A (BioGRID) [PMID 34079125]; UTP20 (BioGRID) [PMID 34079125]; UTP3 (BioGRID) [PMID 34079125]; VIRMA (BioGRID) [PMID 34079125]; WDR33 (BioGRID) [PMID 34079125]; WDR36 (BioGRID) [PMID 34079125]; XRN2 (BioGRID) [PMID 34079125]; YLPM1 (BioGRID) [PMID 34079125].
DHX40 interacts with YTHDC1 (BioGRID) [PMID 34079125]; ZBTB10 (BioGRID) [PMID 34079125]; ZC3H13 (BioGRID) [PMID 34079125]; ZC3H18 (BioGRID) [PMID 34079125]; ZC3H4 (BioGRID) [PMID 34079125]; ZC3H8 (BioGRID) [PMID 35831314]; ZCCHC8 (BioGRID) [PMID 34079125]; ZDBF2 (BioGRID) [PMID 34079125]; ZFC3H1 (BioGRID) [PMID 34079125]; ZFP36L2 (BioGRID) [PMID 29449217]; ZNF106 (BioGRID) [PMID 34079125]; ZNF318 (BioGRID) [PMID 34079125]; ZNF462 (BioGRID) [PMID 34079125]; ZNF536 (BioGRID) [PMID 34079125]; ZNF638 (BioGRID) [PMID 34079125]; ZNF644 (BioGRID) [PMID 34079125]; ZNRD2 (BioGRID) [PMID 33961781]; ZRANB1 (BioGRID) [PMID 35944360]; ZSCAN21 (BioGRID) [PMID 34079125].